PMC4449903 F1
Homo sapiens, Enrichr library PFOCR Pathways 2023

Study: PMC4449903
Set type: genes read from a pathway figure of a published paper
Resource: https://pfocr.wikipathways.org/

Genes (9):
- PLA2G4A (phospholipase A2 group IVA)
- VAV3 (vav guanine nucleotide exchange factor 3)
- MAPK4 (mitogen-activated protein kinase 4)
- TF (transferrin)
- VAV1 (vav guanine nucleotide exchange factor 1)
- TRF
- HRG (histidine rich glycoprotein)
- VAV2 (vav guanine nucleotide exchange factor 2)
- DAP (death associated protein)
